microRNA set: Gmfb
Species: Rattus norvegicus
Database: miEAA, miRTarBase mature

microRNAs (1):
- rno-miR-290
